Organism: Homo sapiens
Source: Human Phenotype Ontology gene annotations

Genes with this phenotype in their diseases (15):
- ADAMTSL2 (ADAMTS like 2): Geleophysic dysplasia (ORPHA:2623, frequent)
- CAV1 (caveolin 1): pulmonary hypertension, primary, 3 (OMIM:615343)
- EIF2AK4 (eukaryotic translation initiation factor 2 alpha kinase 4): Pulmonary capillary hemangiomatosis (ORPHA:199241, frequent)
- FBN1 (fibrillin 1): Geleophysic dysplasia (ORPHA:2623, frequent)
- HLA-DRB1 (major histocompatibility complex, class II, DR beta 1): Systemic-onset juvenile idiopathic arthritis (ORPHA:85414, occasional)
- IL6 (interleukin 6): Systemic-onset juvenile idiopathic arthritis (ORPHA:85414, occasional)
- KCNK3 (potassium two pore domain channel subfamily K member 3): pulmonary hypertension, primary, 4 (OMIM:615344, 7/9)
- LACC1 (laccase domain multifunctional purine nucleosidase 1): Systemic-onset juvenile idiopathic arthritis (ORPHA:85414, occasional)
- LTBP3 (latent transforming growth factor beta binding protein 3): Geleophysic dysplasia (ORPHA:2623, frequent)
- MIF (macrophage migration inhibitory factor): Systemic-onset juvenile idiopathic arthritis (ORPHA:85414, occasional)
- MYH11 (myosin heavy chain 11): megacystis-microcolon-intestinal hypoperistalsis syndrome 2 (OMIM:619351, 1/1)
- NEK8 (NIMA related kinase 8): Renal-hepatic-pancreatic dysplasia (ORPHA:294415, occasional)
- NPHP3 (nephrocystin 3): Renal-hepatic-pancreatic dysplasia (ORPHA:294415, occasional)
- PORCN (porcupine O-acyltransferase): Focal dermal hypoplasia (ORPHA:2092, very rare)
- SOX9 (SRY-box transcription factor 9): Isolated Pierre Robin sequence (ORPHA:718, occasional)

Further genes annotated to more specific terms (168):
ABCC6, ABCD4, ACTA2, ACTC1, ACVRL1, AFF4, AGK, AGR2, ALDH1A2, ALMS1, AMOTL1, ARHGAP31, ARSB, ATP5F1A, BANF1, BMPR2, BTNL2, CA2, CACNA1C, CACNA1D, CAPNS1, CCN2, CCR6, CHST3, CITED2,
CLCN7, CLXN, COG1, COL13A1, COL1A1, COL1A2, COLQ, COX5A, COX6B1, COX7B, COX8A, CTCF, DAND5, DEF6, DLK1, DLL4, DOCK6, DST, EFEMP2, ENG, ENPP1, EOGT, ERI1, FBXL4, FBXO22,
FGFR1, FGFR3, FIG4, FLNA, FOXF1, FOXP1, FRYL, G6PC3, GATA4, GATA6, GBA1, GDF2, HBB, HLA-B, HSPG2, HYAL2, IDUA, IFT56, IL12B, IL6ST, IPO8, IRF5, JAK2, KDM6A, KIAA0319L,
KMT2D, KRAS, KRT18, LAMA2, LAMB2, LARS2, LIFR, LIPT1, LMNA, MED12, MED25, MEG3, MGP, MLX, MMACHC, MPL, MT-CO1, MT-CO2, MT-CO3, MT-ND1, MT-ND4, MT-ND5, MT-ND6, MT-TF, MT-TH,
MT-TL1, MT-TQ, MT-TS1, MT-TS2, MT-TW, MUC5B, MYBPC3, MYH6, MYH7, MYMK, NAA10, NDUFA8, NDUFB10, NF1, NFIX, NFU1, NKX2-1, NKX2-5, NOD2, NOTCH1, ODAD1, OSTM1, PAM16, PDSS1, PEX1,
PGM1, PIGN, PPCS, PRDX1, PRIM1, PSMB9, RBPJ, RPL3L, RTL1, SARS2, SCARB2, SEL1L, SFTPA2, SFTPB, SFTPC, SLC25A24, SLC29A3, SLC37A4, SMAD4, SMAD9, SMARCAL1, SNX10, SOX17, STAT1, TBX20,
TBX4, TBX5, TCIRG1, TERC, TERT, THPO, THSD1, TLL1, TNFSF11, TRRAP, UBE2A, VAC14, VCL, VHL, VPS33A, ZFPM2, ZMPSTE24, ZNF699

Phenotype: Elevated pulmonary artery pressure
An abnormally elevated blood pressure in the circulation of the pulmonary artery.
Identifier: HP:0004890
Synonyms: Elevated lung artery pressure; increased pulmonary artery pressure
Parent terms: is a Abnormality of pulmonary circulation
Child terms with annotated genes: Pre-capillary pulmonary hypertension (174)
